# acetate biosynthetic process

Organism: Rattus norvegicus
Source: Gene Ontology annotations
Aspect: biological process
Evidence codes: IDA direct assay

The chemical reactions and pathways resulting in the formation of acetate, the anion of acetic acid.

Genes annotated directly (2):
- Acss1 (acyl-CoA synthetase short-chain family member 1): involved in, IDA PMID:4334748
- Acss2 (acyl-CoA synthetase short-chain family member 2): involved in, IDA PMID:4334748

Identifier: GO:0019413
Synonyms: acetate anabolism; acetate biosynthesis; acetate formation; acetate synthesis
Parent terms: is a acetate metabolic process; is a monocarboxylic acid biosynthetic process
